# YY2 (YY2 transcription factor)

Organism: Homo sapiens
Source: DoRothEA, low-confidence levels D and E
Confidence scale: A (highest, curated) to E (lowest, predicted from motifs or co-expression)

Confidence E, positive mode of regulation (423):
ASRGL1, OGFOD1, XPO7, KATNIP, ADAP1, DLGAP1, LRRC41, GPATCH8, ZSWIM5, RLF, SATL1, DNAJB4, LIPE, ZNF585A, POLDIP3, CFAP46, UBE2Z, KAT7, VPS11, S100A13, ZNF678, ANKDD1B, GOLGA6L7, NUDT21, ADAMTS10,
CPSF7, BRDT, ENSA, MAT2A, TUBA3D, MAGOHB, PCNP, PHF21A, ASPG, SVBP, RPS2, GNA13, CRKL, SHANK2, LIMS2, PCNX4, SPATA13, MESD, KIF20B, WDR82, LMO4, NCOA5, ANAPC10, RLIM, HNRNPA1,
BLCAP, ABCD4, PLA2G6, PWWP2A, PREPL, PPP2R2C, RUBCNL, ATP6V0C, FAM114A2, THAP11, TLE5, ZNF268, KATNAL2, C11orf68, MAP4, DHX29, PPP2CA, JTB, TSR2, CD300LG, ANGPTL8, LRCH3, CHTF8, MRPL48, CAD,
MKRN1, SRSF2, PIAS2, AMACR, RBM4, NUMA1, SYNE4, METTL9, COX19, KCNJ5, EPN1, UBFD1, SLCO1A2, COX6A1, ALG8, SRSF3, PSMC6, DDX17, LINS1, OTUD6B, TMEM67, POU6F2, RNF175, TSEN15, CERS1,
DDX60L, POU2F1, BCDIN3D, MTCH2, GNMT, SIAH1, CKLF-CMTM1, PFN2, TPCN1, LY6G5C, PTBP1, WSB1, C3orf38, CHIC2, ST7L, PPP6R3, STAG1, KANSL1, DRC8, ZDHHC17, ADAMTS18, CPLANE1, PRPF38A, UTP6, TCERG1,
SF3B3, DCAF15, WASF2, STAG2, ZSCAN1, DCAF8, TSPY8, PLOD2, INSIG1, TPGS2, DOHH, CCDC40, PTK2B, PIAS1, UTP4, SOX6, VEZT, UBA5, TRUB1, AGBL4, PHF8, NEK8, DRC10, HSPA4, PEX19,
ZNF292, PANK4, B9D1, CPSF6, DAXX, PLPP4, NKIRAS2, MYO9B, EIF6, UMPS, GPSM2, RSBN1L, DNAJC21, TMX2, DEK, NTRK3, BRD2, EXOSC4, PIN1, ATXN10, DSE, BSCL2, PSORS1C1, TRA2B, CHRAC1,
ADNP, HYAL4, MCF2, ZBED5, SRSF1, EMG1, C1QA, MAGT1, SLC30A7, ADCK2, SLC2A11, KIAA1328, GTF2IRD2, ZNF780B, HSPA13, NLRC5, NDUFC1, RALB, UBA1, TOP1MT, INTS7, PSMC5, RNGTT, DNAJC25, CBX5,
SMTN, DDX3X, SPAG7, NAP1L5, WTAP, GRM8, MTPAP, CKLF, RPS11, IRX3, FUBP3, PLCB1, C12orf43, DOCK1, GMFB, PHF6, SMARCAD1, CRK, PPP1R12A, MTMR1, SH2B1, PRC1, NOP9, RPL3, RAF1,
WDR33, ILF3, CAMTA1, B9D2, EIF4H, NUP35, WAC, RMI2, ZNF621, BPHL, U2AF1, UQCRH, SDHB, DNAJC10, HCFC1, CHD1L, ATP6V1A, TMEM39A, RBM39, NAGPA, FZD7, MRRF, PIGP, CHML, INSL6,
RBM12B, ASB7, MAPK7, ASPSCR1, COG4, OCIAD1, XRRA1, VCPKMT, ERLEC1, HNRNPA3, SDHAF2, RAB28, POLR3C, IDNK, SFPQ, PCDHGA6, RNF44, FUBP1, SUCLA2, ABHD3, NDRG1, GNAI2, DTL, ERCC6L2, DDX6,
COX20, CFL2, LEO1, HERC3, ZNF185, STARD7, PURA, HMGB2, DCAKD, ZNF711, TKTL1, GGACT, TUFM, PCSK6, EXOC6, PPIL4, HNRNPR, ZNF717, UFL1, DNMT3A, FKBP14, RCL1, RTP1, ACTR2, DPAGT1,
RPE, SNX27, H1-10, CNOT3, LIN54, POLR2A, BICD1, ACTMAP, PCDHA6, ASB3, DNAJC7, LMAN1, DRAP1, MPDU1, HIRIP3, FASTK, KDM3A, OR2V2, ZNF667, GABPB2, SLC5A10, ODAD3, AXIN1, ZNF207, SPATA22,
EDC4, MED1, CWC22, THRB, GTF2H3, XIAP, NAA50, PDIK1L, ODAD4, PUM3, APC2, FAM149B1, PRKCSH, RANBP3, ZFP14, AFTPH, PRPF8, VPREB1, YTHDF3, LMO1, MFSD11, PURB, ZMYM2, LRRN4CL, SNRPA,
U2SURP, MAP7D3, ERMAP, RMI1, RPGRIP1L, CCDC77, N4BP2L2, TUBA3E, SPANXN3, FOCAD, ODF2, EIF4G2, IFNB1, TBC1D16, ZNHIT6, FTSJ3, MLLT3, RBPMS, CHP1, OSBP2, GTF2A1, MED19, ZNF19, DOCK6, ZNF8,
HP1BP3, FN1, ERGIC2, ANO5, H2BW1, HAUS8, SIRT1, SYK, COMMD10, UBE3C, CCAR1, GCNA, NMT1, INTS13, RABAC1, DOCK8, CCDC107, RBM8A, INO80E, PNN, NAA15, NDUFA3, TEX28, USE1, BRSK2,
FLNB, FTH1, MEIOC, WDR90, ARMCX2, GEMIN6, PCDHGA4, MED13, TSLIG3B, UBR1, ZIC4, REV3L, UBE2V2, MPHOSPH8, ARHGAP5, FKBP7, TSPY4, AP3D1, FGD6, MED13L, CAPZA1, ZNF584, IGFL4
